Organism: Mus musculus
Source: CellMarker 2.0
Tissue: Liver
Condition: normal

Marker genes (9):
- Col1a1 (collagen, type I, alpha 1): experiment (PMID 33866021)
- Des (desmin): experiment (PMID 33866021)
- Ecm1 (extracellular matrix protein 1): experiment (PMID 34253736)
- Hhip (Hedgehog-interacting protein): experiment (PMID 33866021)
- Ldb2 (LIM domain binding 2): experiment (PMID 34253736)
- Prnp (prion protein): experiment (PMID 33866021)
- Rbp1 (retinol binding protein 1, cellular): experiment (PMID 33866021)
- Reln (reelin): experiment (PMID 33866021, 34253736)
- Vcl (vinculin): experiment (PMID 33866021)

Cell type: Stellate cell, Liver
Cell Ontology: CL:0002410
Papers: Loss of Claudin-3 Impairs Hepatic Metabolism, Biliary Barrier Function, and Cell Proliferation in the Murine Liver. Cellular and molecular gastroenterology and hepatology 2021 (PMID 33866021) | Single-nucleus RNA-seq2 reveals functional crosstalk between liver zonation and ploidy. Nature communications 2021 (PMID 34253736)
